# PMC7849364-supp Gad.342378.120 Supplemental Table S4 .xlsx-Hoja1-Table S4- SIX2-associated Genes Identified By CUT RUN Overlapping With Differential Expression By SIX2 Knockdown SIX2

Organism: Homo sapiens
Source: Enrichr library Rummagene transcription factors
Set type: gene sets mined from supplementary tables of open-access papers
Resource: https://rummagene.com/

Genes (417):
AASDHPPT, ABHD5, ACTR5, ADIPOR2, AEN, AGPS, ANAPC1, ANKRD40, AOC3, APH1B, ARHGEF37, ARL14, ARL4A, ARL5B, ARRDC4, ARSK, ASB1, ASB15, ASPM, ATAD5, ATF7IP, ATG14, ATL2, ATXN7, B3GALNT2,
B3GNT5, BAAT, BAZ1A, BBC3, BRCA2, BTLA, C1QTNF9, C1QTNF9B, CABYR, CAPN15, CBLL1, CBLL2, CBX4, CCDC13, CCDC134, CCL2, CCL20, CCNA2, CCNB1IP1, CCNB2, CCNL1, CCNT2, CCNYL1, CCNYL2, CCNYL3,
CCSAP, CD164, CD300A, CD300LB, CD79A, CDC25A, CDC45, CDCA7L, CDKL4, CDKN2AIP, CDR2L, CEBPB, CEP76, CEP85, CFAP91, CHAC1, CHD2, CHKA, CITED2, CLDN14, CLPB, CLSPN, CLUH, CNOT4, CNTF,
COG3, CPEB1, CPEB2, CPSF6, CPT1A, CSGALNACT2, CTH, CTNS, CXCL1, CXCL2, CXCL3, CXCL5, CXCL6, CYB5R4, DAPP1, DCAF17, DDIT3, DDX18, DDX20, DNAH11, DNAH7, DSCC1, DUSP5, DYRK1A, E2F7,
EDEM1, EIF2AK3, ENO4, ERBB4, ERI1, ESAM, ESPL1, ETF1, ETS1, FANCA, FAS, FBXL19, FBXW11, FGF13, FICD, FRS2, FRZB, FST, FZD6, G2E3, GADD45A, GADD45B, GAS2L3, GATAD2A, GBP1,
GBP2, GBP3, GCFC2, GDNF, GID4, GINS1, GLRX3, GPC5, GPR142, GRPEL2, GRWD1, GSKIP, H2BC11, HAPSTR1, HBEGF, HMGCR, HMOX1, HRK, HSPBAP1, IFFO2, IFI44L, IFIT3, IL17B, ING2, INSIG1,
IRF2BP1, ISG20, ISG20L2, ITCH, ITGA2B, KBTBD8, KCNJ2, KDM2B, KDM6A, KIF18A, KIF20B, KIF24, KLF15, KLF3, KLF4, KLHL18, KLHL28, KPNA1, LACTB, LAT, LEAP2, LEPR, LGALSL, LIN52, LONRF3,
LRRC37A, LRRC37A2, LRRC37A3, LRRC37B, LRRC39, LRRC66, LRRN3, LSM14B, LSMEM1, LYAR, LYPD1, MAB21L3, MAD2L1BP, MADCAM1, MAP3K7CL, MAP3K8, MAX, MCEE, MCL1, MDM2, MEF2D, METTL2A, METTL2B, METTL6, MGME1,
MICALL2, MID1IP1, MIER1, MIPEP, MIS12, MKLN1, MMP14, MMS22L, MND1, MOCOS, MRAS, MTF1, MTPAP, MYO1A, NAA30, NEB, NETO2, NFATC2IP, NFATC3, NFKB2, NFKBIA, NLRC4, NR1D1, NR4A2, NR6A1,
NRAS, NRF1, NSMCE2, NUFIP1, NUFIP2, NUP50, NUS1, NUSAP1, NXPH4, OBI1, OGFOD2, OLFML3, ORC6, OSBPL11, OSGIN2, OVGP1, PAK1IP1, PALB2, PANX1, PATL1, PCGF5, PCGF6, PDE7B, PDPR, PEA15,
PELP1, PEX5, PHF19, PHLDA1, PHLDA3, PIM2, PIP5K1A, PISD, PKD1L1, PLAA, PLAGL2, PML, PNO1, POLE4, POLR1E, POLR3D, POSTN, POU3F1, PPIF, PPP1R12A, PPP1R8, PPP3R1, PRDM15, PRDM4, PRG4,
PRKAB1, PRRC1, PSAT1, PTCH2, PTGFR, PTGS2, R3HCC1L, RAB11FIP5, RALA, RANBP2, RAP2C, RASGRP3, RASL10A, RASSF3, RBAK, RBBP6, RBCK1, RBM15, RBM18, RBMX, RCC1, RCC2, RCHY1, RCL1, RET,
RFX7, RGMA, RHBDD3, RIMKLB, RIPK2, RLF, RMI2, RNF38, RPP25, RPS6KA1, RRAGC, RRM2B, RRP12, SACK1D, SCYL2, SEL1L, SENP5, SETDB2, SETX, SGMS2, SIAH2, SLC17A8, SLC22A1, SLC25A19, SLC26A7,
SLC30A1, SLC35G3, SLC35G4, SLC35G5, SLC35G6, SLC36A1, SLC38A2, SLC41A2, SLC7A1, SLC7A11, SMIM13, SMNDC1, SNAI1, SNX16, SNX30, SNX8, SOD2, SOST, SPAG5, SPC24, SPCS3, SPNS1, SRF, SRSF3, STAM2,
STARD4, STK17B, STRN, STX6, SYVN1, TAPT1, TARS1, TBC1D10A, TBX19, TCEANC2, TGS1, THAP2, THOC5, THUMPD2, TIAM2, TIMM44, TIPARP, TMC6, TMEM115, TMEM39A, TMEM79, TMPO, TMTC3, TNFRSF10A, TNFRSF10B,
TNFRSF10C, TNFRSF10D, TNFSF13B, TOB1, TOP3A, TOPBP1, TP53, TPX2, TRAIP, TREX1, TXNIP, TYRP1, UBXN2B, URB1, USH2A, USP15, USP31, USP42, UTP15, VMA21, VPS18, VPS37B, WDR43, WDR62, WWTR1,
YTHDF3, ZBTB24, ZC3H12C, ZCCHC3, ZFYVE26, ZKSCAN5, ZNF267, ZNF296, ZNF354A, ZNF420, ZNF474, ZNF622, ZNF787, ZNFX1, ZSCAN12, ZXDA, ZXDB

Study: PMC7849364
